Ovarian dysgenesis
Homo sapiens, DisGeNET, all sources

UMLS: C0342510
Class: Congenital Abnormality

Score 0.3 or more (1):
- BMP15 (bone morphogenetic protein 15)

Score below 0.1, mostly text-mined (5):
FSHR, HSD17B4, BRD2, MLH1, HARS2
